Organism: Mus musculus
Source: MSigDB 2026.2.Mm, Mammalian Phenotype Ontology

Members (182):
Sugp1, Spred1, Ap4e1, Kbtbd11, Dhrs7b, Crmp1, Cdyl2, Anapc7, Tmem163, Tmem225, Dennd5b, Tmem107, Ablim3, mt-Nd6, Adora2a, Fnip1, Cpne1, Zng1, Pald1, Srp14, Col17a1, Slc24a3, Slc17a7, Glyat, Zbtb16,
Rab39b, Mgrn1, Camkv, Lrfn2, Fut4, Psd3, Flcn, Insig1, Fgf23, Trp73, Tafa2, Gabrg1, Fam32a, Tmem237, Prkra, Maged1, Taar8b, Lrp6, Tnip1, Gria1, Ces1c, Sox2, Nlgn2, Prdm8, Nufip1,
Spn, Asic2, H1f0, Atp5f1b, Fhod3, Rufy4, Xpo4, Grhl2, Adgb, Irag1, Fbxo5, Spag11a, Adamts2, Spred3, Dlx3, Npr2, Babam1, Gpatch4, Atxn7l2, Aspscr1, Sox14, Setd1a, Prkab1, Rtl5, Nab2,
Card11, Il2ra, Aff4, Timp4, Enpp1, Nhlrc3, Hs3st3b1, Fzd1, Mov10, Fndc3a, Gpr160, Anxa13, Tent5a, Jkamp, Pank4, Duox2, Mid1, Mboat2, Sox4, Actmap, Rpe, Pcsk1, Tcf25, Itgb6, Ubqln4,
Col26a1, Rtl3, Or5ar1, Skic3, Clcn6, Fam135a, Armc2, Gnpat, Cacna1c, Arhgef16, Bmpr1b, Amdhd2, Arb2a, Grk3, Shisal1, Mex3b, Marchf6, Ctsa, Arid1b, Bnipl, Hhatl, Sfmbt2, Zc2hc1a, Bdp1, Agtrap,
Bphl, Pdxdc1, Ap5m1, Agbl4, Wrn, Lrrc17, Brap, Septin2, Obp2b, Slc6a4, Nkapd1, Chmp2b, Dipk2b, Id3, Uvrag, Swsap1, Setd3, Fgf13, Fancm, Ltbp3, Timm44, Retreg2, Paxx, Fa2h, Phf20l1,
Trappc2l, Dusp16, Crlf2, Slc2a13, Rnf10, Aopep, Nxn, Dcaf8, C4b, Maf, Vps37a, Bscl2, Cdk8, Vcan, Il17a, Letmd1, Tor1a, Pank2, Cacna2d1, Hsd17b3, Nub1, Glrb, Mettl3, Timm13, Kcnn4,
Casq1, Dapk3, Tafa1, Nav1, Serac1, Faf1, Upf3b

Set: MP_ABNORMAL_FREEZING_BEHAVIOR
any anomaly in the behavior defined as total cessation of movement apart from respiration or eye movement with the animal remaining alert with strong muscle tone; typically a response to potential danger
Exact source: MP:0020420
